Organism: Homo sapiens
Source: Harmonizome dataset HMDB Metabolites of Enzymes
Set type: metabolite
Association: protein-metabolite associations by manual literature curation
Measurement: association by literature curation

Genes (34):
APOA4 CETP DGAT2 CPT1B MOGAT2 CPT2 LIPC MTTP CD36 MOGAT3 PNLIPRP2 LPL CES1 LIPE APOE MGLL CPT1A MOGAT1 APOB APOA1 APOA5 LIPG PNPLA4 PNLIP PNPLA3
PLB1 DGAT1 PNLIPRP1 CEL LIPF APOC3 SLC27A1 P4HB LIPA

Gene list: TG(18:4(6Z,9Z,12Z,15Z)/18:2(9Z,12Z)/22:5(7Z,10Z,13Z,16Z,19Z))
Link: http://www.hmdb.ca/metabolites/HMDB55450
